Organism: Dictyostelium discoideum
Source: Gene Ontology annotations
Aspect: cellular component
Evidence codes: IBA biological aspect of ancestor; IDA direct assay; IEA electronic annotation

Genes annotated directly (2):
- acpA: part of, IDA PMID:1661590; IEA; IBA
- acpB: part of, IDA PMID:1661590; IEA; IBA

GO term: F-actin capping protein complex
A heterodimer consisting of alpha and beta subunits that binds to and caps the barbed ends of actin filaments, thereby regulating the polymerization of actin monomers but not severing actin filaments.
Identifier: GO:0008290
Parent terms: is a protein-containing complex; part of actin cytoskeleton
